Organism: Gallus gallus
Source: Gene Ontology annotations
Aspect: biological process
Evidence codes: IBA biological aspect of ancestor; IEA electronic annotation

Genes annotated directly (3):
- A0A8V0ZJ05: involved in, IBA; IEA
- ZP3 (zona pellucida sperm-binding protein 3): involved in, IBA
- ZP3L2 (zona pellucida sperm-binding protein 3-like): involved in, IBA; IEA

Genes annotated directly: involved in, IEA (4):
PLA2G10, PLCB1, CACNA1H, GLRA1

GO term: positive regulation of acrosome reaction
Any process that activates or increases the frequency, rate or extent of the acrosome reaction.
Identifier: GO:2000344
Parent terms: is a regulation of acrosome reaction; is a positive regulation of reproductive process
Regulates: positively regulates acrosome reaction
